Mesothelioma, biphasic, malignant
Homo sapiens, DisGeNET, all sources

UMLS: C0334515
Class: Neoplastic Process

Score below 0.1, mostly text-mined (6):
- CDKN2A (cyclin dependent kinase inhibitor 2A)
- BAP1 (BRCA1 associated deubiquitinase 1)
- CALB2 (calbindin 2)
- ESR2 (estrogen receptor 2)
- TWIST1 (twist family bHLH transcription factor 1)
- AHNAK (AHNAK nucleoprotein)
